Organism: Mus musculus
Source: miEAA, GO Annotations indirect mature

microRNAs (11):
- mmu-miR-3100-3p
- mmu-miR-342-3p
- mmu-miR-377-3p
- mmu-miR-466f-3p
- mmu-miR-466f-5p
- mmu-miR-466q
- mmu-miR-467f
- mmu-miR-542-3p
- mmu-miR-669c-3p
- mmu-miR-672-3p
- mmu-miR-704

microRNA set: regulation of telomere maintenance via telomerase (GO:0032210)
